CRYAB (Homo sapiens): relations recorded in MSigDB transcription factor motif sets

CRYAB has its expression controlled by EGR1; EGR2; EGR3; GATA4; GTF2A1; GTF2A2; HSF1; HSF2; MECOM; MEF2A; NF1; REPIN1; SP1; TCF3; TEAD1; TFAP2C; ZEB1; ZIC1; ZIC2; ZIC3.